Hyperferritinemia cataract syndrome
Homo sapiens, Enrichr library Rare Diseases GeneRIF ARCHS4 Predictions

Set type: genes associated with a disease
Resource: https://www.ncbi.nlm.nih.gov/gene/about-generif

Genes (200):
A1BG, A1CF, AADAC, ABCC6, ACAA2, ACACB, ACP2, ACP5, ACSL1, ACSM2A, ACSM2B, ACSM5, ADAP2, ADH1A, ADH1B, ADH4, ADI1, AFM, AGXT, AKR1C3, AKR1C4, ALDH1L1, ALDH2, AMPD3, ANG,
ANGPTL3, AOX1, APOC1, APOC4-APOC2, APOE, ASAH1, ATP6V0D2, BAAT, BHMT2, C1QA, C1QB, C1QC, C1S, C2, C4BPA, C8A, C8B, CAPG, CCL16, CCR5, CCRL2, CD14, CD163, CD209, CD63,
CD68, CD84, CFHR3, CMKLR1, CPB2, CREG1, CRYL1, CSF1R, CTSA, CTSB, CTSD, CTSL, CTSZ, CXCL16, CYB561A3, CYB5A, CYP27A1, CYP2A6, CYP2B6, CYP2C18, CYP2C9, CYP2E1, CYP8B1, DAB2, DPYS,
DRAM1, EHHADH, EMILIN2, F9, FCGRT, FLVCR2, FMO3, FOLR2, FPR3, FUCA1, GC, GCKR, GGTA1P, GHR, GLMP, GLYAT, GM2A, GNS, GPR84, GRN, HAO1, HEXA, HEXB, HGD, HMOX1,
HNMT, HP, HPR, HPX, HRG, HSD17B13, HSD17B6, HSD3B7, ICAM1, IFI30, IL10, IL1RN, ITIH1, ITIH4, KCNJ5, KMO, KNG1, LACTB, LEPROT, LGMN, LHFPL2, LILRB4, LILRB5, MAT1A, MCOLN1,
MGLL, MMP19, MMP9, MRC1, MS4A4A, MSC, MSR1, NAT2, NINJ1, NPC2, NPL, NR1H3, ORM2, OSGIN1, OTC, P2RX4, PAH, PBLD, PIPOX, PKD2L1, PLA2G7, PLAUR, PLG, PON1, PRXL2C,
PSAP, PTGR1, RAB20, RAB7B, RDH16, RGN, RNASE1, RP11-307A17.2, RP11-568K15.1, SAA4, SCP2, SDS, SEC16B, SELENOP, SERPINA10, SERPINA4, SERPINC1, SERPING1, SIGLEC1, SLC15A3, SLC22A1, SLC25A47, SLC27A5, SLC2A2, SLC37A2,
SLCO1B1, SLCO2B1, SPHK1, SQOR, STAB1, STOM, TDO2, TM4SF19, TMBIM1, TMEM106A, TMEM176A, TMEM176B, TMEM236, TMEM37, TNS3, TREM2, UGT1A1, UGT1A4, UGT2B15, UGT2B4, UGT2B7, UPB1, VNN1, VSIG4, XXBAC-BPG116M5.17
